protein-lysine N-methyltransferase activity
Bos taurus, Gene Ontology annotations

Catalysis of the transfer of a methyl group from S-adenosyl-L-methionine to the epsilon-amino group of a lysine residue in a protein substrate.

Identifier: GO:0016279
Synonyms: protein (lysine) methyltransferase activity; protein lysine methylase activity
Parent terms: is a protein methyltransferase activity; is a lysine N-methyltransferase activity
Child terms with annotated genes: calmodulin-lysine N-methyltransferase activity (1); histone H3K79 methyltransferase activity (1); histone H4K20 methyltransferase activity (10); histone H3K4 methyltransferase activity (17); histone H3K9 methyltransferase activity (14); histone H3K36 methyltransferase activity (12); histone H3K27 methyltransferase activity (3)
Aspect: molecular function
Evidence codes: IBA biological aspect of ancestor; IEA electronic annotation; ISS sequence or structural similarity

Genes annotated directly (9):
- ATPSCKMT (ATP synthase c subunit lysine N-methyltransferase): enables, IEA; IBA
- CSKMT (citrate synthase lysine methyltransferase): enables, IBA
- EEF1AKMT1 (EEF1A lysine methyltransferase 1): enables, IEA; ISS; IBA
- ETFBKMT (electron transfer flavoprotein subunit beta lysine methyltransferase): enables, IBA; IEA
- KMT5A (lysine methyltransferase 5A): enables, ISS; IEA
- METTL13 (methyltransferase 13, eEF1A N-terminus and K55): enables, IEA; ISS; IBA
- METTL21C (methyltransferase 21C, AARS1 lysine): enables, ISS; IEA
- SETD6 (SET domain containing 6, protein lysine methyltransferase): enables, IEA; ISS; IBA
- SMYD2 (SET and MYND domain containing 2): enables, IEA; ISS

Genes annotated directly: enables, IEA (11):
ANTKMT, ASH1L, EEF1AKMT2, EHMT1, EHMT2, SETD2, SETD4, SETD7, SETMAR, SMYD5, VCPKMT

Genes annotated directly: enables, ISS; IBA; IEA (4):
EEF1AKMT3 EEF2KMT ECE2 METTL21A

Further genes annotated to more specific terms (30):
KMT5C, TP53BP1, KMT2B, KMT5B, NSD3, KMT2C, SUV39H2, PRDM6, SMYD1, NSD2, SUV39H1, PRDM9, NSD1, SETD1A, SETD1B, CAMKMT, SETDB2, SMYD3, SETD5, KMT2A, A0AAA9SSU7, EZH2, KMT2D, G3X834, PRDM16,
SETDB1, EZH1, PRDM2, PRDM8, DOT1L
